Dermatitis, Allergic Contact
Homo sapiens, DisGeNET, all sources

UMLS: C0162820
Class: Disease or Syndrome

Score 0.3 or more (67):
TNF IFNG IL10 IL1A IL18 PLAT CCL19 SPP1 GRK2 BCL2 BMP6 CASP8 CD3D CD36 CTSC CISH CREM CYP1A1 ETS2 F13A1 FCGR3B FYB1 CXCL2 HSD11B1 IL2
IL2RA IL4 IL5 ITGAM MXD1 MEOX1 MRC1 NFE2L2 NINJ1 NUMA1 CNTN3 PIM1 RGS1 SAT1 SELE ST6GAL1 SLC2A3 STAC TNFAIP6 UPP1 SLC7A5 KMO SOCS1 SOCS2 TMSB10
IL32 NAMPT CALCRL IGSF6 IFI30 PRDX4 FGL2 RAB32 PHLDA1 ABCA6 QPCT IPCEF1 TLR7 CIDEC ASRGL1 EMB CCR2

Score 0.1 to 0.3 (4):
CCR5, MMP3, MMP9, VEGFA

Score below 0.1, mostly text-mined (80):
FLG, IL1B, CXCL10, MAPK1, CD1D, CRK, MAPK14, CXCR3, IL9, IL16, CCL2, CCL17, TRPV1, AIMP2, TRPA1, GRAP2, AHSA1, CCL27, GADD45G, CRIPTOP6, RNF19A, POLDIP2, NAT2, ADRA1A, ADRA2B,
ARG1, BRS3, CD1A, CD80, CD70, CNR2, CSF2, ACE, EDNRA, EGFR, EPHB2, FN1, CCR10, GPR42, GRP, GZMB, HIF1A, HLA-DQA1, NR4A1, IL1RN, IL6, IL17A, MAP3K5, MMP12, ORM1,
POMC, PPARA, PPARG, CCL8, CXCL11, SDC1, SSTR4, STAT3, CRIPTO3, TLR4, SOCS3, LPAR2, PCLAF, IKZF1, CXCR6, CABIN1, RABGEF1, IL22, IL23A, IL26, SUCNR1, ACKR3, TRPV4, ELOVL6, IL33,
LCE3B, LCE3C, HRNR, MIR126, MIR155
